FADU
Homo sapiens, Harmonizome dataset GDSC Cell Line Gene Expression Profiles

Cell line derived from squamous cell carcinoma of the hypopharynx. (Experimental Factor Ontology, EFO_0002178)

Set type: cell line
Association: gene-cell line associations by differential expression of gene across cell lines
Measurement: gene expression by microarray

High expression (172):
BANF1, TM2D3, TRIP11, NDUFB1, TBC1D22A, KAT5, FN3KRP, CELSR1, PPFIA1, PAPOLA, GLRX5, PPP4R3A, CRELD2, FIBP, SF3B2, SIRT7, RELA, MCAT, DDX24, CTTN, DDX31, PSMC1, ATXN10, TTLL5, GOLGA5,
FOXK2, BRD1, ZNF410, YLPM1, YIF1A, FGF4, TNFAIP2, ATXN3, BPIFA1, WDR45B, DDX17, SNRPA1, NKX2-8, NPLOC4, RAB1B, MLH3, PMPCA, TDP1, GSTP1, SNW1, PPP1R26, H2BC9, PYCR1, CD2BP2, PPP2R5E,
TRIM14, NDUFV1, CHRNB3, EHBP1L1, XRCC6, UBFD1, U2SURP, MTHFD1, BRD3, FADD, POLDIP3, PNMA3, DPP3, SART1, RXRA, SON, TRMU, DUS1L, ATP2A2, PTPRK, TRIM17, ZNRD2, CBY1, LHX5, AHSA1,
BRMS1, RCE1, MKNK1, DBT, DCAF4, ALDH6A1, GART, ZDHHC24, TGM1, CFHR5, MRPL28, IL10RB, CHMP4A, DNAL4, POLR3E, CBX6, COQ6, EIF2B2, PPL, MRPL11, PSEN1, SNU13, TTLL12, ACADS, FLJ13224,
EIF4A3, RBM25, MAP3K11, DICER1, MRPL12, CTF1, TAX1BP3, FAM120A, DPF2, NPFF, MRPS2, KRT4, NFRKB, JOSD1, WNT4, DENR, CALM1, KRT17, ARFGAP2, MUS81, PABPN1, EP300, KDM4C, PISD, PITPNM1,
DDX28, ENTPD5, IGHMBP2, AP1G2, NIPBL, SUN2, DCXR, AREL1, TBCD, EBAG9, BBS1, RBM4, PPP1R10, PRMT7, AIP, SLC29A2, CELSR2, TRPC7, OASL, DYRK4, PPCS, TNNI2, PRSS21, SURF1, KCNJ14,
SMCP, RANBP6, TMED10, ANAPC2, PLEKHG3, CDK2AP2, FGFR3, CAPZA1, CLMN, CANX, LINS1, CPA1, NPM3, PROP1, MAN1B1, JADE2, PTCD3, POMT1, TM9SF3, IL36RN, UTP14A, S100A2

Low expression (104):
KLF9, BAG1, NIPSNAP3B, UBQLN2, MED9, SULT1B1, ASTN2, NKX3-2, TEX10, CDC73, MALT1, LILRB2, RHAG, TXNL1, EIF4B, ME2, SLC25A23, GLA, BPGM, DDHD2, CYTH4, BFSP1, PSMG1, SMAD4, NDUFS4,
LOC390998, MEX3C, ID2, SH2D2A, CIDEC, GABBR2, BRIP1, PRPF18, STS, ZNF250, MFAP5, CXCL6, ZSWIM1, UCHL5, CCDC28B, HSPA13, FOLH1, KCTD20, ZNF248, IVNS1ABP, PDHB, CHMP2A, CRNKL1, RND2, STON1,
STAG3, UBE2M, NRL, DNAJC1, LRRC15, EIF2B4, CLSPN, PGK1, PAAF1, KPNA5, KBTBD2, STAM, OPRPN, PODNL1, ELP1, COMMD3, CHST2, ADGRB3, MMD, NDUFB3, TBX5, FKTN, FAM13C, PACRG, ZNF654,
RO60, MYO15A, NSD3, AVL9, AMPH, CHMP2B, MADCAM1, GLP1R, HAMP, LYVE1, ZNF460, ZNF43, SPTAN1, KCNV2, UBA3, SAP30, ELMO2, FRMD1, CYP20A1, TAGLN3, CROCC, NPY4R, CD302, SRBD1, ABHD17A,
LPIN2, CAPN9, RHOBTB1, TNFRSF13B
